Compound: propazine
Species: Homo sapiens
Database: DSigDB
Evidence: ChEMBL activity

Targets (1):
- TDP1 (tyrosyl-DNA phosphodiesterase 1): Potency 28183.8 nM
